Gallbladder Disease 1
Danio rerio, Alliance of Genome Resources disease annotations

Identifier: DOID:9004618
Synonyms: CHOLELITHIASIS, LOW PHOSPHOLIPID-ASSOCIATED; GBD1; LPAC
Parent terms: is a gallbladder disease; is a Gallstones
Evidence codes: IEA electronic annotation

Associated genes (2):
- abcb4 (ATP binding cassette subfamily B member 4): implicated via orthology, IEA based on Abcb4 (Mmu)
- pot1 (protection of telomeres 1 homolog): marker via orthology, IEA based on POT1 (Hsa)
